GO term: rescue of stalled cytosolic ribosome
Species: Escherichia coli K-12
Database: Gene Ontology annotations
Description: A process of cytosolic translational elongation that takes place when a cytosolic ribosome has stalled during translation, and results in freeing the ribosome from the stalled translation complex.
Identifier: GO:0072344
Parent terms: is a cytoplasmic translational elongation; is a ribosome disassembly
Child terms with annotated genes: trans-translation-dependent protein tagging (1)
Aspect: biological process
Evidence codes: IBA biological aspect of ancestor; IDA direct assay; IEA electronic annotation; IEP expression pattern; IGI genetic interaction; IMP mutant phenotype

Genes annotated directly (7):
- arfB (peptidyl-tRNA hydrolase, ribosome rescue factor): acts upstream of or within, IDA PMID:21051357; IDA PMID:21418110 | involved in, IBA
- EfpL: involved in, IEP PMID:39622818; IEA
- pth (peptidyl-tRNA hydrolase): involved in, IEA
- arfA (alternative ribosome-rescue factor A): acts upstream of or within, IDA PMID:21062370; IGI with EcoCyc:SSRA-RNA PMID:21062370 | involved in, IEA
- EF-P: acts upstream of or within, IMP PMID:25843707 | involved in, IEA
- hflX (ribosome rescue factor HflX): acts upstream of or within, IDA PMID:26458047
- smrB (ribosome rescue factor SmrB): involved in, IDA PMID:35264790; IMP PMID:35264790; IEA

Further genes annotated to more specific terms (1):
smpB
